# renal glomerulus atrophy

Organism: Mus musculus
Source: Mouse Genome Informatics, Mammalian Phenotype annotations of single-gene genotypes

acquired diminution of the size of the capillary loops of the kidney associated with wasting as from death and reabsorption of cells, diminished cellular proliferation, decreased cellular volume, pressure, ischemia, malnutrition, reduced function or malfunction, or hormonal changes

Genes whose perturbation gives this phenotype (10):
- Mxi1 (MAX interactor 1, dimerization protein): Mxi1<tm1Rdp>/Mxi1<tm1Rdp> PMID:9624006
- Pja2 (praja ring finger ubiquitin ligase 2): Pja2<tm1.2Afel>/Pja2<tm1.2Afel> PMID:38379085
- Tcf21 (transcription factor 21): Tcf21<tm1Eno>/Tcf21<tm1Eno> PMID:10944221; Tcf21<tm2Eno>/Tcf21<tm2Eno> PMID:10944221
- Upk1a (uroplakin 1A): Upk1a<em2Mgef>/Upk1a<em2Mgef> PMID:36042152
- Sall1 (spalt like transcription factor 1): Sall1<tm1Ryn>/Sall1<tm1Ryn> PMID:11688560; Sall1<tm2Ryn>/Sall1<tm2Ryn> PMID:11688560
- Uox (urate oxidase): Uox<tm1Bay>/Uox<tm1Bay> PMID:8290593
- G6pc1 (glucose-6-phosphatase catalytic subunit 1): G6pc1<tm1Jyc>/G6pc1<tm1Jyc> PMID:8640227
- Wwtr1 (WW domain containing transcription regulator 1): Wwtr1<tm1Whun>/Wwtr1<tm1Whun> PMID:17251353
- Glis2 (GLIS family zinc finger 2): Glis2<tm1Amj>/Glis2<tm1Amj> PMID:18227149
- Ren1 (renin 1 structural): Ren1<tm3Gom>/Ren1<tm3Gom> PMID:14563659

Identifier: MP:0011363
Synonyms: atrophic glomeruli; shrunken glomeruli
Parent terms: is a kidney atrophy; is a abnormal renal glomerulus morphology
